Organism: Homo sapiens
Source: BloodGen3 blood transcription modules
Method: co-expression across 16 blood transcriptome conditions

Genes (51):
AK2, AKR1C3, ANXA2P1, APOBEC3G, ARMC10, ATF4, ATP5MG, CALHM6, CCDC15, CD86, COMMD10, COMMD8, CORO1B, CSNK1A1, DRG1, ETFRF1, FAM174A, HERPUD2, IRF2BP2, KDM3A, KIF2A, LARP7, LINC00324, LOC387882, LOC643870,
LOC646064, LOC648695, LOC650919, LPAR6, NAP1L1, NDUFC1, NMRK1, PEX2, PIPSL, PRKAG2, PTGER2, RDH11, RPAP3, SCNM1, SDE2, SIAH1, SOCS2, SSBP2, STRN3, TCEA1, TOB1, UBE2G1, UBL4A, YWHAB, ZNF770,
ZSCAN16

Module: M15.9 T cells
Module aggregate: A6
